Organism: Homo sapiens
Source: RegNetwork

Targets (4):
CASQ2 MYPN NPPA TTN

Regulator: ANKRD1 (ankyrin repeat domain 1)
